WRKY25 binding targets
Arabidopsis thaliana, Plant Cistrome DAP-seq (O'Malley et al. 2016)

Family: WRKY
Product: WRKY DNA-binding protein 25
GEO sample: GSM1925697
Assay: DAP-seq on native, methylated leaf genomic DNA
Peaks: 5826
Target rule: peak summit from 1,000 bp upstream to 200 bp downstream of the gene start

Genes with a peak near their start (2491):
AT1G54355, AT2G45730, AT3G54740, AT2G41750, AGP2, AT5G41290, AT5G19300, RIN3, BIR1, WRKY41, AT5G66631, AT4G12840, SK 11, AT2G40765, AT3G59695, AMT1;1, MPK5, AT5G48657, CKX5, AT2G45850, CRK23, CRK3, AT5G59990, AT5G59330, AT1G60380,
LEJ1, AT3G53770, AT1G70250, sks11, AT5G60320, AT1G04645, AT3G47380, AT1G06330, AT4G20460, UGT84B1, TTL4, CDPK19, SDR5, PH1, OASB, AT3G48420, AT4G25390, AT5G59070, AT1G15540, pEARLI4, AT1G56553, AT4G16710, MIR829, AGL91, AT1G74448,
ILL3, LUL3, MUR4, CRCK1, EXO70C2, TFL1, AT3G23171, AT3G07200, ILR3, RABA6b, AT2G24620, GRF5, AT2G18420, YLS7, AT1G74990, AT3G18170, AT4G28706, AT5G55132, emb2746, AT1G24440, FH4, AT3G45840, LACS3, AT5G65920, AT5G27495,
AT5G48780, AT4G34960, AT3G17120, AT4G10220, AT4G09130, UBP20, AT5G16060, IRX1, AT4G24290, AT2G03020, ATMND1, KU70, SIEL, WRKY8, AT5G01760, XTH2, AT5G39090, MVD1, AT3G16175, AT4G32360, AT1G31175, AT2G33950, MEE39, DMT2, MIR776,
AT2G43590, AT1G27695, AT5G64541, SUVR2, WRKY35, AT5G38270, J3, ABCI19, YSL7, AT5G62260, AZG1, TSBtype2, AT4G14450, AT4G19370, AT1G01660, AT2G31862, AT5G03360, SOFL1, AT1G76440, AT1G66855, CRK31, AT5G67630, AT5G42010, AT1G73325, ABCE3,
AT3G46990, AT1G08210, MIR780, AT3G18790, SAG20, AT1G24330, CIPK21, BCA6, AT5G59260, SUS1, RTL2, AT3G29970, AT1G36622, AT1G12030, XGD1, AT1G44020, AT3G50651, AT1G03590, AT2G24030, AT1G63530, AT2G43620, BPC1, bZIP2, AT1G17330, AT4G33620,
ELF4, AT2G23970, KUP7, AT5G12300, AT2G14830, AT5G44090, AT4G20000, AT1G04990, AT1G66910, AT3G27420, AT5G65490, SPL12, AT4G23090, OFP2, CTEXP, AT4G38520, AT5G43211, AT1G28790, AT5G46950, AT1G61470, AT5G52800, PR1, AT1G12211, WRI1, AT2G29065,
AT2G16530, PAPS2, AT5G27760, AT1G13310, EMB3123, AT2G35910, AT1G26773, AT4G16840, ASG7, AT5G06380, AT1G01440, AT2G28010, AT3G50860, AT4G25580, AT5G65180, CNX5, AT3G58600, GSA2, AT5G11325, PUP7, AT2G43630, AT4G11950, PGR5-LIKE A, PBL1, LCR21,
AT3G46690, AT4G12010, AT5G17000, CKX4, AT5G21090, XIH, AT3G24510, AT2G33780, AT1G61475, LYK5, AT1G13680, AT1G22810, SD2-5, CDC45, OGG1, AT1G55450, AT1G58055, AT4G01780, AT1G10410, AT5G62420, AT3G19800, CARA, NAC032, AT1G10850, AT2G47690,
AGO4, CCX4, XT2, RPL10B, AT3G57960, AT5G44065, AT2G29995, MRPL11, PFI, AT5G61560, AT1G28800, ICE1, LUT1, AT5G55060, AT2G42770, AT3G15240, AT1G23710, B120, INT4, ATL6, AT5G22920, AT1G52050, CRK6, GP ALPHA 1, CRL2,
GCP4, APC3, IWS1, AT4G11000, AT2G18200, LSF1, ZAT11, AT1G56140, BGLU3, AT3G07500, AT5G40460, AT4G11930, AT2G36260, AT5G15880, AT1G30660, AT3G22030, CYP709B1, AT3G01060, AT5G38195, WOX14, AT5G40595, CRK34, AT4G39360, AT1G09195, AT4G24050,
AT3G12410, CLH1, LOV1, AT1G34320, AT4G09120, AT2G35030, AT3G58320, NRPB12, AT5G51400, LCR36, AT3G58770, AT3G21650, AT1G01115, FTSH1, AT1G55460, AT3G19790, PSD2, AT5G51800, rps15ab, AT1G71740, AT3G05700, AT1G58225, AT2G37975, MPK2, PWP2,
AT5G11090, AT3G03670, AT1G22040, AAC2, OWL1, AT5G29210, PEPR1, AT2G45406, AT5G24610, AT1G05450, EMB2744, AT5G41170, LEA3, AT1G61620, AT5G59930, AT1G35340, LCR39, AT2G25300, CEF, AT5G28830, AT1G61420, AT1G18382, AT5G57230, AT3G20270, RPA,
ACO2, MMD1, AT4G10650, WOL, AT1G07473, TH8, AT1G33420, AT4G24090, RAD51, SNAP33, NAC071, AT3G61113, AT4G22030, UMAMIT37, AT3G18930, AT4G03965, AT1G70810, AT1G54450, AT4G22620, AT4G40020, AT1G51850, GSA1, AT5G49555, AT1G70200, CYP81D3,
VPS26A, AGL66, AT4G16195, CR4, TFIIS, AT4G08850, PSBQ-2, TAS1C, PUM13, CYP71A21, AAT1, AT2G31420, AT3G48205, HAC4, AT1G51790, AT3G62810, CRK27, AT3G03280, AT5G59540, MLO2, AT1G64300, AT4G18205, AT3G08600, AT2G18162, AT2G20463,
AT1G43910, AT5G13590, GRP19, AT5G55131, AT5G64120, SULTR1;2, MYB108, MS2, ACA1, IGMT1, RLP50, ATG8G, RALFL31, HSP23.6-MITO, PAKRP1, EMB3137, AT5G14430, AT5G40680, AT3G01326, AT3G45790, AT3G45180, AT5G55600, SKS6, AT5G38900, AT1G53710,
AT1G33610, TBP1, AT1G47497, BPEp, ATSAC1B, SOL1, AT5G35560, GLP5, AT1G05910, AT3G57740, AT1G65483, AT2G39170, VSR6, VSR5, AT5G18500, AT3G57460, AT3G13440, IDL1, HO4, ETG1, GLR2.5, AT2G34510, AT1G55690, AT5G58110, AT5G19290,
GalAK, AT4G02250, CRK5, RTFL11, SBT5.4, AT3G14880, EER4, AT5G07135, ELC-Like, AT3G09030, DIN2, LCR60, AT3G58200, TAG1, YDA, XBAT34, ERF53, AT1G32720, RLP15, AT1G22540, AT3G58610, AT1G53610, LCR38, MTM2, TOR,
AT1G19380, CYP705A6, AT1G68470, AT1G09645, AT4G34415, AT3G06142, HAT3, AT1G10040, AT5G58610, AT1G47400, AT4G31000, AT4G03260, CRCK3, AT2G17760, AT1G51805, AT2G25410, AT5G23989, AGL44, CS26, CHX16, AT5G50860, MPK15, PSRP3/1, AT1G14450, BLH11,
WAKL10, EXO70F1, AT3G49370, AT1G20640, TAR1, AT5G04840, NDL2, AT4G19645, AT3G59620, CSN6B, MAPKKK14, ANN5, PGIP1, AT3G57640, AT2G41550, AT3G62850, AT5G18210, AT1G10580, FUS3, AT3G54200, SPL1, AT3G50751, AT3G59310, AT3G09010, AT3G63070,
AT3G01961, AT5G54370, APTX, AT5G13900, GATA27, ATL15, AT1G50820, AT1G15450, HB4, AT1G36640, EXO70H2, AT3G15430, AT2G35208, AT2G34930, AT3G01400, PERK9, AT3G46190, RALFL30, PSF1, AT5G66390, AT3G63400, AT5G06740, AT2G31345, AT1G15757, AT4G38540,
PUB24, AT3G09000, ADS2, MIM, PDS3, AT5G11130, AT5G54720, AT1G17145, AT1G49030, AT1G65710, AT1G06700, OFP17, NIP4;1, AT5G01130, AT4G24780, AT5G54170, AT4G10613, AT3G58310, AT1G26430, AT5G51180, AT3G01323, AT1G66250, AT2G19180, AT5G49525, GRP14,
AT5G19970, AT4G39820, PUB54, TET13, AT4G20770, AT4G20920, AT2G37670, AT1G72290, AT4G11630, PPX2, CYP81D8, ENODL16, AT1G13609, CPK9, AT5G25050, AT4G15053, AT5G60310, AT1G69350, AT1G24140, AT1G21730, AT4G28170, GAUT6, AT5G36925, AT4G16530, AT1G02610,
AT1G49000, ABCA7, PMP22, AT4G00810, EMB2768, AT1G36970, AT5G03390, AT3G03680, SDR3, UVR8, AT3G53810, PTAC18, NHO1, AT3G32047, AT5G01732, AT4G27120, AT1G12760, AT3G56230, DLAH, AT5G47730, AT1G30720, AT5G57510, RHF1A, AT5G08630, AT4G39580,
AT1G35537, AT1G65486, RAPTOR2, AT3G20930, UBP11, ASB1, AT5G41675, FLS4, AT5G35526, CYP71B8, LCR29, AT5G66420, AT4G32924, CAF1b, AT3G01230, AT1G76600, AT3G53170, AT2G04925, LUL4, AT5G62720, AT1G65850, AT5G39581, HAG2, AT4G15150, AT1G34470,
RHS12, RAP2.10, TPR10, MIR839, CPK23, AT4G00955, AT2G41835, CAD9, AT1G76120, AT3G03000, AT1G72870, ASL1, AT1G78780, AT2G33890, AT5G60260, AT2G33930, AT5G45640, NS1, AT5G48540, ATR2, AT4G16355, ATHM2, AT4G20080, UBC33, TES,
SDH2-3, GLR3.3, GGPS4, PSAD-2, AT1G29670, AT3G27090, NRPB10, AT5G55610, AT5G59170, TOP3A, AT2G06025, AT5G38310, BZIP60, SYP122, AT1G20310, PP2-B14, AT2G14878, NodGS, FH8, FDM1, AT2G25305, AT1G26470, AT2G37820, AT5G59190, AT3G20260,
AT3G09960, AT3G17140, AT3G13437, AT5G21070, AT2G33910, AT3G13030, AT5G55560, AT1G80450, HLECRK, AT1G64830, RLP5, AT1G56540, AT3G13880, AT1G78190, AT1G10340, AT5G16110, LACS4, LECRKA4.1, AT5G05060, AT1G12380, AT4G00005, REM22, CSLD5, AT3G20160, LYK4,
AT1G28940, AT1G28810, SPT42, CNGC8, AT2G39540, AT4G19970, AT5G19390, AT4G17998, AT1G70590, AT2G22230, AT4G34270, AT3G61560, AT1G05220, NAC6, AT4G37180, ISU1, AT1G67050, AT1G73740, AT1G50180, SERPIN1, AT3G16300, AT1G30780, SUR1, HEMA2, AT2G24600,
AT5G59060, U2.2, NUC-L2, AT4G14190, AT2G15780, AT5G44568, AT3G54190, AT2G39580, TUB2, AT5G63080, AT3G51440, LEA14, LUH, AT5G28320, CAM3, AT4G10170, AT4G14370, AT5G43960, PTI1-4, AT1G75670, APM1, PUB12, NRPB3, AT1G19680, AT5G37380,
AT3G24570, MLO12, TBL45, AT1G23840, AT5G63195, AT4G21213, AT1G07476, AT1G62790, EDA36, CYP81K1, AT5G40348, AT1G12070, AT3G48209, AT5G41670, MYB41, NSL1, AT3G57280, AT1G10490, AT4G30230, PP2-B13, AT5G41680, AT5G22680, AT3G26934, PEN2, AT4G38350,
BAK1, AT5G65166, BGLU27, PES2, AT2G32030, RPA70D, UCC2, AT1G14455, RGXT2, AT3G12910, AT3G47100, AT1G52780, AT1G47885, QRT3, AT5G03380, AT2G07190, AT5G28660, AT1G17150, AT5G57960, AT3G59800, AT3G10430, AT5G14980, BSU1, AT1G77525, AT3G59320,
AT2G27660, WAKL6, RTL1, AT3G04700, AT3G48570, CHI, MKK8, IAA14, AT1G72120, AT3G18250, AT5G36930, AT3G55677, AT3G22060, AT3G63320, AT3G46680, AT4G34170, AT4G15060, RLP32, G18F, AT3G50845, AT5G46325, AT5G63170, AT1G07175, AGD13, ARF1,
PLDGAMMA3, AT3G25840, HSL1, AT5G06330, AT1G23100, AT3G04854, PSD1, WRKY11, AT5G18360, COPT6, AT2G46493, AAO3, AT4G27852, AT1G56460, RPT2a, AT2G03955, AT4G37710, Fh5, AT3G21340, AT3G62220, AT4G01740, AT2G20830, AT1G59740, AT1G53200, AT1G07710,
AT2G14635, AT5G24040, AT5G22580, AT1G17860, TSD2, RABA5d, AT2G28680, CYP705A12, AT5G47480, WRKY29, AT5G41750, AT5G04730, CB5-E, CK1, AT5G63900, PP2-A5, AT5G60720, CCR4, AT4G02410, AT3G27930, AT1G33930, AT5G44990, AT5G67010, AT3G06895, AT4G04480,
CYP705A33, AT4G01960, AT1G67620, AT5G47860, AT3G33187, AT5G04045, AT5G54850, CYCA2;3, AT5G37474, AT5G44565, AT1G06840, AT1G61105, AT5G67411, AGC2-1, FQR1, PPI2, AT2G04500, AT5G02670, PAP1, AT2G20350, AT2G23520, AT1G65541, LUT2, AT5G52530, AT5G11000,
SAG24, AT3G62000, ARF2, AT4G23720, AT1G14260, AT5G10040, AT5G25930, PSY1, AT5G60530, ACX1, SD1-29, UBC25, AT2G23321, AT3G48237, APRR6, NdhU, AT1G63740, GATA16, Cand6, AT5G22690, AT1G65720, AT4G01700, EDA21, AT2G21930, AT4G34412,
AT2G03810, DOT4, AT5G15870, AT4G33985, AT4G03570, AT4G16162, AT5G44470, AT5G45000, PA200, AT5G47980, AT1G61730, AT1G68110, AT1G01100, AT1G65481, AT1G70420, AT2G36410, RBOHD, AT1G27020, AT5G05598, FKF1, UTR1, VAMP725, AT1G14600, LPA1, AT1G74780,
AT4G01735, SYP32, AT4G20930, AT2G24693, AT1G74770, AT4G10720, AT1G75710, AT4G34150, RABA1e, ABCB11, AT1G13520, THO7, AT5G64950, CYSC1, AT5G48605, AT1G03030, AT3G62190, AT1G53625, AT5G65500, AT3G17770, AT1G23510, PIRL6, WNK2, AT2G28755, MPK17,
AT3G17150, MET1, AT1G28930, AT3G19360, iPGAM2, AT5G07315, NTRC, AT3G03845, LOL2, IGMT2, AT5G44920, AT2G40113, AT4G24160, AT5G06360, AT3G03272, AT5G06125, WRKY55, AT2G47200, HIR2, LETM2, SDH1-2, AT1G55830, RPL24A, AT5G13950, CRK37,
NAC001, AT2G40920, AT3G10200, A/N-InvD, RIN4, AT3G17710, CID5, MEE44, AT5G24240, AT1G07485, GH9B17, RRA3, ACA.l, MEK1, MED10A, NPY5, AT1G48970, LOG5, MIR845a, EPC1, ABCG28, AT3G27150, AT5G24220, ATBFRUCT1, AT3G58520,
AT4G23460, AT2G31018, AT4G01270, LRX1, AT4G25020, AT1G45238, EXT6, JAZ1, AT5G58720, RLP52, CNBT1, ATAUX2-11, AT2G47380, AT5G15360, SOBIR1, AT1G45240, AT3G46850, SYP112, RPL12-C, AT1G49800, AT5G45760, AT1G21370, AT2G17525, UGT75B1, AT4G14815,
AT2G31990, AT3G50210, AT5G48440, chr31, ATM1, AT4G14385, AT5G66490, CHX9, GMD1, AT1G11572, GRF7, RLP9, AT3G61610, AT3G27210, AT1G26690, PHYE, AT5G32450, AT1G59865, AT4G34450, AT5G51380, GPCR, GATA3, AT2G17740, AT3G07600, PROPEP3,
AT1G67930, AT2G37880, AT3G22845, CAD1, AT2G04910, AT5G46510, AT5G28630, ERO2, AT3G22250, AT3G12100, CYP78A8, PUB14, ABR1, AT1G71730, AN, ATB' GAMMA, AT1G60420, AT2G04860, SR1, CYP59, MEB2, AT3G57480, PYRB, WRKY26, AT1G26380,
AT1G55700, AT3G60370, AT5G39020, AT4G17215, AT4G27620, AT5G51160, AT5G11970, AT5G25920, AT2G01023, AT4G17700, AT2G42780, PROT2, AT3G46600, AT1G78480, AT4G14390, AT3G22430, GCS1, AT3G01331, AT5G62460, AT1G28920, LCB1, AT5G61470, SAUR21, AT2G32295, AT1G07160,
SPPA, AT3G44805, AT3G42550, OASA2, Cand7, ERF14, NAK, SYP121, MKS1, ABCG41, AT2G43720, AT5G54860, AT2G32520, LCV3, AGP11, AT1G18390, RPS15, AT4G23860, PTEN1, AT4G09420, AT5G63200, AT4G39630, AT5G59680, SEP1, AT2G47550,
AT1G72110, AT2G40020, AT4G19460, AT5G60750, EXPA25, ORP3C, AT5G37485, HPT1, AT2G39415, AT2G45620, AT2G24735, EDA18, CYP705A9, AT5G41660, FRU, AT4G13550, AT1G53330, AT3G28700, DRB5, HBP5, AT2G27420, NANA, AT2G39960, GSTZ1, ENODL6,
TBL30, AT5G58530, AT5G45660, OSB3, AT3G57700, RANBP1, LCR6, AT3G01830, LECRKA4.3, AT4G16835, RBL6, AT4G12090, AT4G01870, PnsL4, AT5G20060, AT1G23330, AT5G55055, AT5G25860, PYD2, CARB, EXPA14, AT3G13594, COX19-2, CXE13, SEC,
AT3G48710, HXK2, AT3G11825, AT5G58660, SUB1, SCL14, AT2G21230, GAMMA-H2AX, PUB25, AT4G12500, AT1G30020, AT3G10720, FIO1, AT1G28830, AT1G09370, AT3G22510, AT1G64680, AT4G23970, AT1G09410, AT3G26742, AT5G24080, AT1G68680, AT1G11040, AT3G22520, XTH12,
AT2G40010, AT1G62301, AT1G65845, AT5G14210, LOG4, AT1G34750, EMB2766, AT3G26950, SNM1, AT1G13010, AT1G51270, AT2G31800, AT1G26100, SAP10, CYP71B21, AT5G18510, AT4G11521, AT4G36660, AT5G56960, AT1G17160, AT3G45440, sks4, AT1G30060, AT3G13335, AT4G15975,
AT1G04480, AT2G03821, TEJ, AT5G03370, AT3G42970, SPHK2, AT1G15530, AT3G55550, AT3G05390, SIP1A, TRI, AT1G20515, NAC044, AT3G56320, AT4G34880, AT1G10180, AT3G27110, AT3G15220, FBW2, ROPGEF1, WRKY33, ARF8, AT5G59410, HAE, YLS8,
DAF1, Cand1, AT3G51340, TOC34, FEY, AT1G76070, AT4G29735, AT5G46915, RKD3, OVA5, LAC10, TOM22-V, AT1G65032, AT2G36440, MTP11, CYP83A1, CYP76C7, AT1G21280, AT3G52170, AT4G02480, AT1G77655, AT2G46535, PDE337, AT4G18000, AT1G59835,
MAP70-2, AT4G09780, AT2G04740, AT1G15825, AT1G63522, AT2G41810, AT4G09784, KIPK, 4CL1, AT4G14615, AT4G28150, AT2G41790, AT5G42440, AT4G39230, OPT9, AT1G30757, AT1G23000, AT1G33590, AT5G40540, AT1G60970, AT5G64540, AT4G22640, AT5G10890, AT2G29220, TOM22-I,
AT1G78830, AT4G36945, AT4G01790, AT5G38440, CCP3, AT3G09040, AT3G54780, RLP2, BSK5, PUB22, MUB4, AT1G04171, AT3G15518, AT5G11360, AT5G25450, AT5G53030, AT3G17850, ALPHA-SNAP2, LCR67, AT2G24970, AT3G57630, AT2G04115, AT1G05575, AT3G19010, CYP81D7,
AT4G11790, AT5G02550, AT2G24130, AT2G44290, SEF, AT2G28990, NPC5, AT1G53366, AT3G02250, ARR6, NAC102, AT1G02890, GSO1, AT3G21130, alpha-ADR, AT3G51330, AT3G47800, DREB2C, AT1G51823, AT4G08360, AT3G27416, LCR37, ZAR1, GRP2, UMAMIT43-psi,
AT3G03828, AT1G63130, AT3G12040, AT4G35540, AT1G54700, EM1, AT4G32970, AT1G13550, AT4G21700, SKIP2, TBL15, AT5G48660, AT4G21240, AT2G39518, AT1G01980, AT4G28703, AT2G23200, AT1G61460, WRKY30, AT5G13600, AT4G03135, LigB, GOS11, AT2G44360, AT3G09060,
AT3G15548, emb1513, AT1G48490, AT1G10417, AT5G08310, AT1G27180, AT3G62840, HAM2, GSTU8, AT5G59450, AT5G56260, VCL1, AT2G46735, AT1G61400, AT3G46840, POLA2, AT5G25820, AT1G17850, MIPS1, CYP82C2, AT4G16141, AT5G39770, AT3G62280, AT1G12010, AT4G36430,
AT5G55350, IDD1, AT5G08520, AT1G25390, TIF3H1, CRK13, AT4G24310, AT2G25250, OCT2, RIN13, AT5G38990, LHCB6, AT3G49200, SWP, CER7, VMA10, AT4G16630, CT-BMY, AT2G46915, AT5G61370, AT4G27640, DRIP1, AT1G43680, GB1, AT2G15170,
ECA2, MCM2, CYP81K2, BG1, AT4G13955, AT1G16670, AT1G53163, AT4G00905, AT1G79130, AT1G74750, EDS5, AT1G06135, AT4G39235, AT1G15670, ACA2, AT5MAT, AT4G30150, AT2G33350, AT4G36500, AT3G21351, SRF5, CYP71B34, AT5G38212, AT3G18640, AT5G44375,
AT1G15400, ULP1A, AT1G21928, AT3G62080, Pol{lambda}, AT5G66270, AT1G17010, ALAAT2, PC-MYB1, AT5G06370, iqd21, AT2G40995, AT5G41140, AT1G10190, GRP2B, AT3G07380, SYP111, MAPKKK5, CTF2A, AT4G35070, TI1, AT3G04721, MIR870, AT5G19240, AT5G01712,
EMB2757, AT1G53370, AT5G46920, AT4G10540, AT1G03370, AT2G17723, AT3G07580, AT5G11140, IAR4, GER1, AT5G19230, AT4G14819, AT1G02405, AT3G10195, AT4G39900, AT3G20920, AT5G63500, NGA1, STOP1, S1P, OPCL1, AT5G40690, LDOX, AT1G51920, AT1G23830,
AT1G33475, AT2G27389, AT4G04925, AT2G37800, MIR168b, AT5G26050, LAC17, MGP, EP3, AT3G63380, AT5G06990, ZPR1, AT3G07590, DABB1, AT1G60900, GAMMA CAL1, AT1G31220, AT3G16565, CYT1, HB-7, AT1G13607, AT1G64330, AT2G35390, WRKY47, AUG1,
AT5G51340, AT1G73655, PLA2A, MYB25, AT3G02840, AT2G38255, CPK31, AT5G65495, ENGase85A, NTT1, AT4G30370, HIK, EXLA3, AT1G04360, AT3G50180, LECRKA4.2, AT3G55672, SCAR4, AT5G66080, AT1G55980, AT1G02410, AT1G74870, HB18, AT4G13500, AT3G53600,
AT1G20380, CES101, AT2G42110, DAR6, AT1G10900, TTA1, AT3G46110, AT4G11940, PSK6, AT3G13525, SCE1, IQD18, AT3G09830, GH9B10, AT4G31460, AT1G26390, AT3G54680, AT1G08360, CYP96A13, AT1G72125, EMB2769, AT1G60830, AT5G39580, AGP16, AT5G11910,
AT3G44718, AT4G36510, AAP6, AT1G19240, AT5G55100, SCPL19, CBL6, AT4G28160, AT1G03050, AT3G47090, BIA1, AT1G67820, WRKY19, AT2G05140, RLP22, AT1G74360, GH9B16, AT5G25440, AT1G11050, TIM23-3, APL1, AT4G16400, AT5G54215, AT3G47543, AT1G02620,
ATL2, CRK2, AT1G15760, AT1G06923, AT3G47670, PEN3, AT5G10695, AT1G28250, HA4, NUDX25, AT3G06920, AT2G39980, AT3G57790, ARFB1A, AT2G34330, AT3G46310, SWEET8, AT1G73980, AT2G23820, EXO70E2, AT3G21940, AT4G30310, AT1G10150, AT3G04220, AT5G67410,
AT2G35410, AT2G21010, mtHsc70-1, AT5G60580, PER4, LCR47, AT1G30755, AT4G31760, AT4G02300, AT3G28580, AT5G18370, AT3G13500, AT4G12850, AT1G55270, AT2G46494, AT5G41280, AT3G51350, AT2G35658, IBM1, AT3G09050, CHX26, AT1G28840, AT3G17780, AT2G41178, AT5G60570,
AT2G26470, AT3G44800, AT4G30640, AT5G51730, AT4G03460, FdC1, SRF2, AT2G02498, THH1, AT2G44220, AT4G08990, MUM2, ABCB17, AT3G45690, AT2G41920, AT1G29357, LYM2, AT5G02920, SCRL26, NIP3;1, AT5G53486, AT4G31470, P4H2, AT1G15410, CRK10,
AT3G27400, AT5G46580, STO, AT2G39420, AT5G62440, AT1G47370, AOC3, SCRL9, AT3G04360, AT2G45100, AT2G30650, AT5G25170, AT4G22530, AT1G04420, DIN10, JAC1, AT5G09630, AT1G10050, AT5G28310, AT3G02790, DGK2, AMY2, AT1G11925, AT3G30390, AT1G59910,
AT3G31051, AT5G66480, GS2, AT5G05040, ZPR4, 2A6, IAA30, CRK11, CYCB2;4, PEPKR1, AT1G72190, AT1G63080, AT1G28910, CYP83B1, PAP9, AT1G51645, AT1G67270, AT2G42020, AT3G62200, ATECP31, AT1G66880, AT4G32105, AT3G15357, AT1G51370, AT3G62988,
MYB1, NHL8, AT2G43690, AT3G13800, AT5G54480, ACT11, LCR24, NEK5, AT5G37480, PLC1, AT2G33900, AT5G10410, RHD3, AT5G40981, AT3G23175, ARL, ACD6, WRKY53, AT5G52140, APC8, AT5G47710, AT1G50020, ROPGEF4, AT4G19220, AT1G05700,
AT5G42700, AT3G13432, UBP1B, AT1G73875, AT1G73530, EMB2816, Kin3, PUM23, AT2G39040, ROPGEF6, ELF5A-3, AT5G42830, AT2G30660, AT5G10400, ICK6, SAE1A, PP2C5, ATPMEPCRC, AT2G39400, UGT84A1, AT2G17036, BHLH92, AT5G44585, AT2G29790, AT4G22840,
AT4G31930, PDX2, OBE1, AT3G60860, TRX2, sks9, AT3G12340, AT1G16640, AT3G04545, AT5G66600, ERD5, PDE312, ZAC, AT3G59780, PSK1, AT5G13940, AT4G32460, AT2G25355, GPAT9, AT3G45670, AT5G01570, SLY2, EXO70H1, PAT1, AT1G11370,
AT3G56610, AT5G56452, AT5G24430, CCS52A2, AT1G72060, AT3G29680, AT2G39530, AT1G51860, AT5G28823, AT5G58740, DAR3, AT4G32000, AT4G33760, AT4G21720, AT5G40980, AT3G46280, AT4G33565, AT5G25240, AT5G47700, AT2G39390, CPK32, AT2G44770, AT3G51360, AT1G69660, AT5G04830,
AT1G13485, AT5G38020, HRS1, AT3G01329, AT5G11250, AT3G10250, AT1G69450, AT1G63830, SWI3C, AT3G56200, AT5G41920, AT4G03565, AT3G48208, MGH3, AT3G46140, AT1G24062, AGL97, AT5G48770, PRD3, AT1G25460, AT2G33940, AT1G61450, LCR12, LBD26, PTAC15,
AT1G76450, AT4G18900, PHT1;9, AT1G49790, AT2G32220, ERF9, SBT3.5, AT3G61770, LCR27, AT4G39050, AT3G60540, TPP, AT5G53070, AT5G49000, IIL1, AT3G50764, TCP20, LCR61, AT3G01513, DL1B, SK32, AT5G07150, AT2G38870, GLIP4, AT2G20835,
AT5G46960, PUB23, AT1G77290, VLN4, RKD4, TRM3, BFN1, ATSYTF, AT4G09630, CYP82C3, emb2739, AT2G23270, BAM7, AT1G68220, AT1G59570, OPT1, CRK26, AT5G66090, AT5G54855, SCL13, AT3G49400, AT1G69980, AT1G64910, AHP5, BIO1,
I-2, SPS1F, AT3G18620, AT1G30700, CCOAMT, AT1G26420, AT3G47830, AT1G03740, AT1G04470, RDUF2, AT5G44910, AT5G45240, RTFL4, PRA1.G2, AT3G12030, AT3G17410, AT3G58720, HB24, AT1G62270, AT1G02360, AT5G19670, EDA8, RALFL14, AT1G71080, NPR4,
EDA39, AT4G00200, sks8, MKK2, HRB1, TLP9, AT4G29260, AT2G33170, AT2G02515, AT5G27238, MED6, AT5G67340, PYL3, AT2G30220, AT5G25080, AT3G15550, AT2G33960, AT4G32630, BZIP17, AT4G33060, EDL3, AT5G56520, AT5G41100, MIR166b, UBP21,
GAUT7, ABCB12, AT5G22860, AT5G16870, AT5G39430, AT2G02730, LCR59, RK3, AT3G57400, AT4G24300, AT5G62930, EFR, AT1G75970, WAVE5, RALFL21, DL1C, FRS4, AT2G36255, AT1G51620, RTFL12, AT1G49020, AT3G50160, AT1G65500, AT3G53080, AT3G55050,
AT3G28480, MYB51, NTMC2T4, AT5G46650, AT5G48730, CLT1, AT5G02680, HVA22J, CYP721A1, AT3G23160, AT5G14700, AT1G51820, AT5G27490, AT3G54520, AT4G01245, AT5G17110, PRX52, HB26, AT5G60270, LCR43, AT1G76780, AT2G20110, AT1G28950, AT4G15563, AT5G24250,
AT2G47680, PR4, AT4G20470, STN7, AT2G37440, AT3G48640, LAG13, AT2G34990, AT3G61390, AT1G61440, AT1G52200, AT3G16940, OFP4, PSY1R, APS3, FLS1, AT2G47820, CYP705A28, GA2OX4, AT4G33910, AT5G63168, ENP, AT2G30032, NDT1, ABCI12,
AT1G48950, AT1G15890, CNGC3, AT3G45410, ZWI, WAKL2, AT5G41300, AT4G22850, AT5G11220, AT1G05675, BSL1, AT3G14140, AT5G42420, AT5G47740, DWF4, CRK14, FRO3, AT5G25260, AIR12, RNR1, IRT1, AT3G47110, G-TMT, AT1G72860, AT3G20430,
NIP4;2, AT4G27840, HB25, SUVH4, PHS1, CAM9, AT5G40590, AT2G43890, AT3G49410, SERK5, ANX1, AT5G06660, AT3G44980, AT4G18593, AT3G61410, AT1G76580, AT3G51950, AT3G56330, AT5G21950, DEL1, LHT7, MPK4, AT1G78460, BXL1, SRP3,
AT1G17147, AT5G39000, AT4G17098, AT3G66654, S6K2, AT1G24320, AT5G08460, RLP7, AT4G17280, AT1G49390, AT1G48640, AT1G26410, AGL15, CKX6, AT4G31200, RHS19, AT5G17262, AT2G43610, LQY1, AT5G42330, AT2G13665, AT3G61763, SEC14, AT1G29630, OASA1,
PHT4;6, AT5G51590, cPT1, AT4G28162, AT5G55056, PHT4;3, AT2G27320, AT5G06480, AT1G10745, AT1G69790, ERO1, AT3G47910, CBL7, AT5G10605, AT5G16880, AT1G19880, AT1G13480, AT2G26380, AT4G38820, AT1G66780, AT5G13230, PLP5, AT3G07510, AT5G25422, CYCD2;1,
AT4G37900, ORP1A, AT5G35960, AT4G38550, CAX4, AT4G19380, CLE6, AT1G26771, DEL3, HMA5, AT1G56415, AT1G07170, PLL3, AT1G71520, SNOR37-2, OCT6, AT3G51450, LSM3A, AT1G74790, SAL2, AT2G15830, AT4G22960, BIN2, AT1G80520, EXL6,
NUDT20, AT3G29785, VPS45, AT4G34420, AT1G75163, AT2G42310, AT3G61898, AT4G31210, bZIP43, AT3G04250, GATA13, CP1, AT5G23520, AT5G52380, AT1G05085, AT2G38550, AT5G66675, UVH3, SLP1, AT5G37240, AT3G01820, AT1G51890, AT5G53050, PUP8, CHX6A,
DMP1, AT1G17640, AT2G04046, AT2G31810, PTAC12, AT1G23201, AT1G57906, AT1G49032, AT2G32340, PDLP4, AT1G68920, AT2G08986, PSK3, AT1G22550, AT4G34770, AT5G22270, MIR447a, AT1G05710, AT2G37600, PDIL1-2, MIR166e, ARO4, XLG2, AT1G65690, AT2G41640,
TT2, AT2G07180, HMT-1, BXL3, AT1G04501, AT4G25030, AT3G22350, AT1G20920, AT5G01670, CHX27, AT4G15050, AT4G24130, AT5G05190, NPL41, AT2G35250, AT2G30000, AT3G55790, AT4G01890, PPD5, RALFL18, UBC4, FCLY, CBP60G, TBL33, MPK3,
AL3, AT4G27657, AT4G20100, ARFA1E, SZF1, MIR173, AT5G46871, AT3G48240, AtIPCS2, AT2G18970, RPM1, CB5-C, AT1G01448, AT3G60420, AT5G60615, AT1G63660, AT4G36080, EPF1, SC3, AT1G69250, AT5G17680, AT1G27890, AT5G19350, AT3G16712, AT3G61810,
GSTU10, RKF1, AT1G16635, AT2G01560, SYP73, AT1G53110, AT1G33600, IDL3, VIK, AT5G57000, AT2G25870, WRKY40, DUR3, MYB10, ATHAL3B, QWRF7, AT3G48440, AT1G64840, AT4G34550, AT1G15885, CAF1a, SVL2, AT1G16100, AT5G15000, AT5G63085,
MSRB2, WAKL4, AT1G04330, AT5G38210, RAP2.7, RLP46, AT5G10690, AT4G26380, AT2G32090, AT4G08691, AGP6, AT1G19860, AT1G01260, CCB4, AT3G15710, ALPHA-VPE, PLDBETA1, AT5G63490, PAP14, CYP705A20, AT1G22651, PRP40A, CCR1, AT1G74440, WAVH2,
AT3G29000, AT1G72880, DAW1, AT3G58140, AT5G58750, AT1G08350, ABCC11, AT3G57730, HAT14, AT1G64385, XPO1B, AT5G04760, GSTF7, AT5G44575, AT1G55928, AT1G66920, ERL1, CNGC17, AT1G30730, AT3G24610, AT3G55780, AT5G01710, MES14, YLS9, AT4G29780,
AT3G47550, MYB120, VTC5, AT5G08450, AT5G56350, AT5G37250, AT3G25400, NAR1, AT4G24710, SQD2, AT3G45638, NUDX27, AT4G24970, AT3G26670, AT1G52900, TTL3, AT1G13000, GSTU3, AT4G01860, RLP13, AT5G37490, AT5G67020, AT1G11200, AT1G54445, AT1G28990,
CYP82C4, AT4G39830, AT1G03040, KT1, AT5G24940, AT3G26910, AT5G48020, CERK1, AT5G53110, ESP, AT1G57700, AT1G51240, AT1G21520, AT5G23340, HVA22G, LSH4, AT1G52191, AT3G48450, RLP30, AT5G13890, AT1G45229, AT1G62780, AT2G23450, AT5G41740, AT5G43100,
CKS1, UPS1, HAOX1, BGAL17, AGL57, CYP71B7, GLR1.3, NAC052, AT1G04500, NPR3, NRPD2B, AT3G59510, AT3G56410, AT4G09090, AT4G33100, PRS3, AT3G14740, AT1G53350, AT2G47210, AT3G18560, HMGB4, AT1G53325, NP1, AT5G52840, AT3G50020,
EP1, TAF4B, RPS14, PEX11D, AT2G42060, WAKL5, AT1G60783, SP1L3, EXPB4, RRS1, AT2G27310, AT3G17225, AT4G33830, AT3G06220, AT1G26930, AT2G39860, AT1G63820, AT4G31480, MYB2, AT5G38905, TSB1, HA7, AT2G07687, AT3G24580, HB17,
AT1G69050, FBH1, GEA6, AT5G39390, AT1G58050, MAP1B, AT3G52520, AT3G18450, ATG2, AT4G34280, AT3G49610, AT2G31425, AT2G26970, AT4G38545, AT2G18940, AT3G13662, MYB119, AT2G27590, WRKY15, NiaP, SAC3B, RAV2, AT5G12340, AT4G26190, AT2G35260,
AT1G67635, AT4G23610, ACLA-1, AT5G07980, CMPG1, AT1G75900, AT2G33847, AT1G71691, FRK1, AT4G39952, AT4G30380, ARI15, AT3G27845, DRD1, AT1G15830, AT4G34180
